inward rectifier potassium channel activity (GO:0005242)
Mus musculus, miEAA, GO Annotations indirect mature

microRNAs (69):
- mmu-miR-150-5p
- mmu-miR-365-3p
- mmu-miR-5123
- mmu-miR-669m-5p
- mmu-miR-3473c
- mmu-miR-30e-5p
- mmu-miR-1199-5p
- mmu-miR-5127
- mmu-miR-24-3p
- mmu-miR-466n-5p
- mmu-miR-362-5p
- mmu-miR-1931
- mmu-miR-466b-5p
- mmu-miR-181a-5p
- mmu-miR-223-3p
- mmu-miR-466h-5p
- mmu-miR-698-3p
- mmu-miR-466i-5p
- mmu-miR-706
- mmu-miR-466f-3p
- mmu-miR-3473a
- mmu-miR-19b-3p
- mmu-miR-873a-5p
- mmu-miR-466q
- mmu-miR-467f
- mmu-miR-1943-5p
- mmu-miR-149-5p
- mmu-miR-340-5p
- mmu-miR-15a-5p
- mmu-miR-669b-5p
- mmu-miR-329-3p
- mmu-miR-466d-5p
- mmu-miR-129-5p
- mmu-miR-297a-5p
- mmu-miR-741-3p
- mmu-miR-1896
- mmu-miR-669c-3p
- mmu-miR-466l-5p
- mmu-miR-383-5p
- mmu-miR-804
- mmu-miR-124-3p
- mmu-miR-3110-5p
- mmu-miR-466o-5p
- mmu-miR-3089-5p
- mmu-miR-1955-3p
- mmu-miR-1942
- mmu-miR-882
- mmu-miR-1195
- mmu-miR-679-3p
- mmu-miR-466j
- mmu-miR-343
- mmu-miR-488-3p
- mmu-miR-466k
- mmu-miR-185-5p
- mmu-miR-1927
- mmu-miR-3095-5p
- mmu-miR-1954
- mmu-let-7b-5p
- mmu-miR-362-3p
- mmu-miR-669g
- mmu-miR-466m-5p
- mmu-miR-323-3p
- mmu-miR-425-5p
- mmu-miR-758-3p
- mmu-miR-376c-3p
- mmu-miR-33-5p
- mmu-miR-26a-5p
- mmu-miR-5125
- mmu-miR-466c-5p
